Relations of Homo sapiens FFAR4 in curated interaction databases, through Pathway Commons

FFAR4 interacts with ARRB2 (IntAct) [PMID 22282525].